GO term: inositol-1,3,4,5-tetrakisphosphate 5-phosphatase activity
Species: Candida parapsilosis CDC317
Database: Gene Ontology annotations
Description: Catalysis of the reaction: 1D-myo-inositol 1,3,4,5-tetrakisphosphate + H2O = 1D-myo-inositol 1,3,4-trisphosphate + phosphate.
Identifier: GO:0052659
Synonyms: D-myo-inositol (1,3,4,5)-polyphosphate 5-phosphatase activity; Ins(1,3,4,5)P(4) 5-phosphatase activity; Ins(1,3,4,5)P4 5-phosphatase activity
Parent terms: is a inositol-polyphosphate 5-phosphatase activity; is a inositol tetrakisphosphate phosphatase activity
Aspect: molecular function
Evidence codes: IEA electronic annotation

Genes annotated directly (1):
- CPAR2_703270 (phosphatidylinositol-3-/phosphoinositide 5-phosphatase): enables, IEA
